Organism: Saccharomyces cerevisiae S288C
Source: Gene Ontology annotations
Aspect: cellular component
Evidence codes: IBA biological aspect of ancestor; IDA direct assay; IEA electronic annotation; NAS non-traceable author statement

Genes annotated directly (7):
- CSI1 (Csi1p): part of, NAS PMID:12186635; IDA PMID:12446563
- RRI2 (Rri2p): part of, NAS PMID:12186635; IDA PMID:12446563
- YJR084W (uncharacterized protein): part of, NAS PMID:12186635
- PCI8 (Pci8p): part of, NAS PMID:12186635; IDA PMID:12446563; IBA
- RPN5 (proteasome regulatory particle lid subunit RPN5): part of, IDA PMID:21289098
- CSN9 (Csn9p): part of, NAS PMID:12186635; IDA PMID:12446563; IEA
- RRI1: part of, NAS PMID:12186635; IDA PMID:12446563; IBA

GO term: COP9 signalosome
A protein complex that catalyzes the deneddylation of proteins, including the cullin component of SCF ubiquitin E3 ligase; deneddylation increases the activity of cullin family ubiquitin ligases. The signalosome is involved in many regulatory process, including some which control development, in many species; also regulates photomorphogenesis in plants; in many species its subunits are highly similar to those of the proteasome.
Identifier: GO:0008180
Synonyms: COP9 complex; CSN
Parent terms: is a nuclear protein-containing complex
